PFOCR Pathways 2023
Organism: Homo sapiens
Source: Enrichr
Each entry lists genes read from a pathway figure of a published paper.

PMC2919655 F3: MYD88, IL1R1, TRAF6, IRAK4, IL1RAP, IL17RC
PMC3353643 F6: WNK1, DCT, WNK4, OSR1, SGK1
PMC3355325 F2: IL10, CDH1, TNF, CCR7, RELB
PMC7395594 F6: APC, CAT, KEAP1, WNT5A, TNF
PMC3355730 F2: SKI, CAD, MYB, TRIO, COMT
PMC3355838 F1: CTNNB1, TP53, PTEN, BRAF, TSHR
PMC3355838 F3: UNK, APC, CAT, LRP6, LRP5, NLK
PMC3355898 F2: MAGI2, INPP4B, PIK3R1, PIK3CA, AKT1, PTEN, PIK3R3
PMC3355926 F1: FMR1, NF1, PTEN, TSC2, TSC1
PMC3355940 F2: CYLD, CD40, IRAK1, TNF, TRAF2
PMC3355967 F1: RAB2B, RAB9A, RAB13, RAB27A, RAB27B, RAB5A
PMC3356053 F10: TNN, MAX, MYC, CRK, GRB2
PMC3356061 F2: UVRAG, ATG101, ULK2, ULK1, AMBRA1, MTOR, ATG13
PMC3356073 F1: RHEB, BAD, PTEN, TSC2, TSC1, RICTOR, MTOR, MDM2
PMC3356354 F9: LYN, SYK, CD19, BCL10, BTK, BLNK, GRB2, CD22
PMC3356999 F1: ELOVL2, SCD, ELOVL5, ELOVL6, FASN, FADS2, FADS1
PMC3357314 F4: TGFB1, SMAD3, SMAD2, SRC, SMAD4, CCN2
PMC7493825 F3: TLR2, TLR1, MYD88, MUC2, NLRP6, TLR4
PMC3357504 F2: SET, ELF2, HNRNPK, PTEN, TSC2, MTOR
PMC6581210 F1: BIK, BAD, BCL2, BAX, BID, MCL1
PMC6834863 F2: ACE2, FABP4, KDR, APLNR, F3, SIRT3, VEGFA
PMC3358876 F1: TLR2, TLR1, MYD88, LPIN1, TSPAN14, PMAIP1, TLR6, TLR4
PMC7603197 F1: MAK, PLP2, GAB1, FRS2, GRB2, IGL, FGFRL1, CBL
PMC3360100 F3: AR, CASP9, GDNF, STAT3, CASP3
PMC3360162 F2: LYN, BIK, STIM1, SYK, GAB2, PTEN, GRB2, LAT
PMC3360921 F8: EGF, AKT1, IQGAP1, MTOR, CDC42
PMC3362209 F1: PROC, CYLD, FADD, TAB3, TAB2, NOX1
PMC3362997 F10: MEPE, TCIRG1, DMP1, FGF23, PHEX
PMC4615578 F9: LEF1, TSEN15, CDK6, MFAP4, PKP4
PMC3364461 F1: RPS6, CDK4, FSHR, APPL1, EGFR
PMC3364461 F4: GSK3B, RHEB, RPS6, FSHR, PTEN, TSC2, MTOR
PMC3364790 F4: EDA, FGB, EHF, LSP1, TAL2, CP
PMC3364883 F2: GRP, MANF, ATF6, SVIP, ATF4
PMC3364930 F5: DNMT3L, TDRD1, DDX6, CBX5, MOV10L1, MAEL, TDRD9
PMC3365794 F2: NRP2, JAG1, SOX18, PROX1, EPHB4
PMC3365841 F11: SST, GHRH, CRH, VIP, C2
PMC3365841 F16: GHRH, TRH, ERG, CRH, VIP
PMC3366012 F2: CASP8, TRADD, CASP3, FADD, TNIP1, TRAF2, BID, EGFR
PMC2841319 F1: SMAD3, EGR1, SMAD2, SMAD4, PDGFB, PLG, CD44
PMC3366472 F2: MYD88, MAL, IRF3, TIRAP, HMGB1, CD14
